# DMRTA1 (DMRT like family A1)

Organism: Homo sapiens
Source: ChEA3 tissue library, brain
Content: genes co-expressed with the factor in samples of this tissue

Co-expressed genes (300):
RP11-432M8.11 RP11-321E2.10 RP11-432M8.9 RP11-432M8.17 RP11-432M8.13 MBD3L3 RP11-321E2.13 RP11-735A19.2 TRIM43 RP11-366M4.8 NEUROD4 ALPG PRAMEF2 NTRK1 PRAMEF12 MBD3L5 SINHCAF FMO7P OR5BJ1P CHRNA1 PRAMEF8 HSP90AB1 MBD3L2 TRIM43B CCNG1
RPS26P43 GPR148 SKIDA1 FAM90A27P H4C6 RPS3A TGFBR1 MTND2P26 PRAMEF14 RPL17P2 SALL4 PHB1P3 ENO1 H2BC14 RP11-313I2.5 H2BC12 REST H2BC10 CTNNB1 EIF2S3 AC010141.4 RP4-663N10.2 SLC25A6P6 OR5K3 DCANP1
AC004911.2 TULP3P1 ALOX15P2 SDCBP2P1 DEFB132 KRT8P17 TGIF1P1 RP11-112J1.3 GPRIN3 PKDCC ARHGAP42P3 OR51B5 RPL7 RPL23AP89 EPHA1 FAM90A28P H4C8 G3BP1 ZFP42 SSU72P6 RP11-578F21.4 ZIC2 GSTP1 NR6A1 PRKCI
GPC3 H2BC8 LRRC37A13P H4C14 PTBP2 HS3ST3B1 GPHA2 SAR1A RPS7P9 NONO THBS4 EIF3E LDHB XRCC5 FSCB GPR142 CTB-25J19.1 RP11-1281K21.2 TSPAN6 H3C6 CDC23 RP11-572P18.1 RRM1 SHISA2 CHRNA3
XKR7 IGFBPL1 SIM1 OTX2 TFAP2C GAPDHP71 RP11-529A4.7 RP11-554D14.4 TMEM209 FEZF1 FANCD2 LIN28B MCM7 RO60 EEF1A1P14 H4C2 TPI1 VPS25 WTAP NEMP1 MTCO1P15 RPL21P103 PARD6B RPL3 CYTIP
USP44 ILK RPS11 PDLIM5 CICP8 PIM2 H2BC17 LAMA1 SLC16A1 H3C8 DLL3 H4C13 GREB1L OR4C10P EFNA5 GAPDH H2BC9 THSD7B CTB-167G5.7 ARID2 ZNF705G RPL31P47 SFRP1 SRP9 H3C7
P4HA1 CXADR H2BC5 H3C10 TRA2A SET H2BC11 H2BC18 GLYATL1 EEF1A1P38 API5 SSU72L6 NBPF4 ARL5B ECT2 PTGER4 RP13-140E4.1 H2AC7 PAICS OR10H1 FCAMR PMEL H3C11 CASP3 PRDX1
CCT3 PDK1 EEF1A1P7 ALKBH1 DCP2 OR11N1P HNRNPA1P10 B3GNTL1P1 CNOT9 CBX5 CHP1 H3C13 OCLN MTX3 MROH3P LMAN1 SESN3 BAG4 BEND3P1 KIF4B SERINC5 H3C1 EEF1A1P13 HNRNPA1P24 HSF2
PDCD4 P2RX1 NUP43 EEF1A1P6 EEF1A1P4 BNIP3P18 CNOT2 EEF1A1P5 IL22RA2 HBP1 KLHL4 ZDHHC20P3 FIGN MIB1 SAP18P3 SLC25A36P1 RP11-81M19.3 TMEM41B MAPK1IP1L NRAS ZNF433 RP6-24A23.6 H3C2 SEMA6A BTF3L4P2
CTD-2313N18.8 RP11-777B9.5 XRCC6 ADAMTS6 BZW1 BLOC1S5-TXNDC5 ZC3H11B H2BC13 H4C11 KDM3A AC005307.3 PEBP1P3 ADH5 EEF1A1P29 ZNRF4 ZNF586 RP11-745H7.1 IMPA1 HSP90AA1 RPS3AP54 ZBTB10 TOB1 ANP32E PRIM2 SRBD1
WDR36 MTF2 GDI2 RNASE11 STT3A RBBP4P1 EIF4E TNPO1 NUP107 SLC38A5 LDHAP5 SLC66A2P1 EEF1A1P8 DMRTA2 EPRS1 ZNF286A RNGTT CTD-2116N17.1 AC092155.1 RAX STRN3 ZNF568 AGO1 EIF4EBP2 CPNE1
TGIF1 KPNA6 HMGA2 AC010240.2 ACTN3 CENPIP1 RP11-3K24.1 RPL39 MIER3 HSPD1 MFAP2 SPTLC1 ZSCAN23 RPS3AP26 NOS2 ILF2 PPP6R3 ARL5AP2 CCNT1 ZNF124 EEF1G RP11-500M8.7 JARID2 MCM3 RPL18AP15
